# combined pituitary hormone deficiency 6

Organism: Rattus norvegicus
Source: Alliance of Genome Resources disease annotations
Evidence codes: IEA electronic annotation

A combined pituitary hormone deficiency that has material basis in heterozygous mutation in the OTX2 gene on chromosome 14q21.

Associated genes (1):
- Otx2 (orthodenticle homeobox 2): implicated via orthology, IEA based on OTX2 (Hsa)

Identifier: DOID:0061022
Synonyms: COMBINED PITUITARY HORMONE DEFICIENCY, DOMINANT; CPHD6
Parent terms: is a autosomal dominant disease; is a combined pituitary hormone deficiency
